DiGeorge syndrome
Homo sapiens, Enrichr library Rare Diseases GeneRIF ARCHS4 Predictions

Set type: genes associated with a disease
Resource: https://www.ncbi.nlm.nih.gov/gene/about-generif

Genes (200):
SUPT5H, EEF2, GANAB, INTS1, MTA1, CABIN1, TNRC18, CSNK1G2, ZNF592, PBX2, SYMPK, SEPTIN9, PRR12, ATXN2L, KDM5C, GATAD2A, KMT2D, XAB2, DGCR8, RAI1, ILF3, AP3D1, DHX38, HNRNPL, RP11-958N24.1,
BRD2, POLRMT, ZMIZ2, POLE, NELFB, CIC, TCF20, PSMD3, REXO1, BAZ2A, TAF1C, CLASRP, CHD4, BLTP2, CCAR2, POM121, PRRC2B, FBRSL1, CAD, LDB1, TRAF7, SF3A2, MAZ, CARM1, ATXN7L3,
HK1, LZTR1, CPSF7, PRPF19, POM121C, MAN2C1, RAVER1, RCC2, MCM3AP, ERF, POLR2A, PHRF1, BAG6, PKD1P1, TRRAP, GCN1, ZNF777, MDC1, KDM2A, PRAME, AKAP8L, NUMA1, MINK1, HCFC1, FUS,
ACIN1, EP400, MTOR, SRCAP, SFPQ, MED15, SCRIB, SEC16A, SMPD4, REPIN1, TNPO2, ANAPC2, DENND4B, TMEM63B, HNRNPA3, EIF4G1, CAPN15, LARP1, NUP153, CPSF1, SCAF1, PIEZO1, CLUH, PKD1P6, NOP9,
PPP1R12C, RUSF1, CNOT3, TOP3B, PHF19, ABL1, PRRC2A, FBRS, TAF15, PLCG1, TCF3, SREBF2, GTF3C1, SYNGAP1, ULK1, MAML1, MAPK8IP3, VARS1, MOGS, WASH5P, HIRA, PTPN23, INPPL1, SBF1, MED12,
DVL3, DGCR2, SKI, WNK1, SNRNP200, NCOR2, PPP6R1, HNRNPU, ARHGEF2, STRN4, INCENP, NUP210, RHOT2, ADAMTSL4, SRRM2, AKT1, KMT2B, ANKRD52, DCAF15, PI4KA, RNF40, ZC3H7B, KHSRP, CIZ1, HNRNPUL1,
ARFGAP1, USP19, DNM2, SF1, DIDO1, ZNF865, SRRT, UPF1, DOT1L, NDOR1, PRPF8, MLLT1, PCNX3, CMTR1, TRIM28, FBXL19, KAT2A, TAOK2, HTT, SMG5, ATN1, SNRNP70, PTBP1, UBR4, EIF3B,
NEURL4, MYBBP1A, CNOT1, ZNF316, LMNB1, SMARCD1, PPIL2, CHERP, HUWE1, TRAPPC10, ZNF598, LENG8, LONP1, KDM3B, SMG7, SUPT6H, SETD1A, U2AF2, BTBD2, NACC1, SLC4A2, SIN3B, DDX17, TMEM259, UBTF
